Transcription factor: CXXC4 (CXXC finger protein 4) (part 2 of 3)
Species: Homo sapiens
Database: TFLink, small- and large-scale evidence

Targets, continued:
NELFE, SCP2, NUDCD1, CMTM7, MKS1, RBMX, ALG3, ELOVL2, RNF187, GTF2B, STN1, PDS5B, SDR39U1, MCM10, RNF13, SMIM12, CASK, AURKB, TCIRG1, SPIRE1, MRPS14, DGCR8, CLBA1, NAP1L1, TMEM248,
CFAP68, DENND3, CINP, VPS18, EGR3, PKD2, SF3A1, TRIM4, TIAM1, DMWD, FSD1, NRF1, SFR1, PRDM5, XBP1, FTH1, PRDX2, SUGP2, HTR5A, PREB, TRIP12, MAP2K4, CLDN1, HNRNPAB, FOSL2,
HIVEP3, GMPS, DHPS, FBXO32, ANKRD42, IRX5, LTBP2, EDC3, FRY, CUL9, MARCHF3, INTS11, FKBP7, ZAR1L, NDE1, ZNF169, TRAPPC11, VPS53, CEMIP, PLEC, DNAJC16, ZBED8L, BLCAP, POLR2A, ZNF786,
HPGD, MPC2, HTR6, TRIM71, PPHLN1, PDE12, SLC6A15, CHGB, HEY1, CNN3, FICD, ALCAM, SLC36A4, DYNC1H1, CENPO, MRPL24, LATS2, NKX6-2, ZNF14, METTL15, SIRAL2, DNAJB9, FANCM, PPP2R3A, STK33,
SLC10A4, SLC9D1, HMGA2, ACO2, SHC3, CREG1, SLX9, LRIF1, DUSP4, TTC3, ZFAND6, SLC35F6, SPART, NREP, GNL3, MTX2, TRMT1L, LAPTM4A, TDG, SLC67A2, MED16, ARL4D, CLDND1, RHOC, RARS1,
PIWIL4, SURF6, C1orf174, SPPL2B, UBE2Z, MRPL49, CBX4, USP5, IL4I1, ZNHIT6, CALR3, BCL2L1, L3MBTL3, GUCY1B1, NKIRAS2, C4orf46, RBM14, SNX4, MAP2K2, RNF34, NEIL3, NBPF1, NKAPD1, RAD21, OTUB2,
FAU, DYRK4, GABPB1, DNAI7, ADIPOR2, CARD10, RBM3, EFCAB6, NHEJ1, TOR1AIP1, PPID, GLI2, HSPBP1, NOM1, NPHP4, SLC39A9, ATP5ME, ZFP36L2, TTC27, SLC33A1, BCCIP, OPHN1, KIAA1328, KPNA3, FAM168A,
PHF13, TRUB2, CENPL, SLAIN2, CADM2, COL25A1, SNRNP70, MTNR1A, FKBP15, CCM2, SLC1A1, RASEF, RPS6KA2, TUBA1C, ZNF503, LSS, EP300, CHSY3, PIK3R1, KIAA0319L, PHYKPL, MTX3, EYA1, HNRNPUL1, HEMK1,
BICDL1, FOLR3, SLC12A4, ASB13, SPATA2, HS1BP3, ARL6IP1, ZBTB26, EPB41, JMJD8, OCC1, ZNF319, MGAT2, RPL26L1, NCKAP5L, UNC45A, ZHX3, FAM222A, RNF19B, PAQR4, WBP1L, SERTAD1, DEPTOR, ATP1B3, MALSU1,
ADGRG6, MBTD1, CRISPLD2, TMEM115, RBM4, TRAF6, YPEL1, ARL2-SNX15, SCGB2B2, MRPS2, ALDH3A2, PTPRS, EFEMP2, PTP4A1, JSRP1, PSMB7, ECSIT, TMEM182, H3-3A, C2orf68, GOT1, PGRMC2, CCNE2, TMEM185B, MACROH2A2,
RABGGTA, ZNF569, TBX20, RGS5, ZNF2, TMX3, CCNA1, STEAP1, LAMTOR2, SH3RF1, RRS1, HPF1, PSMC4, CSGALNACT2, SOCS4, NPRL3, GHR, MIF4GD, RELA, HOXD13, LIAT1, INPP5A, GBF1, SRBD1, NT5C,
MYL3, CAMKMT, RCOR3, AGPAT5, PRKAG1, DOCK8, LRP3, PIGW, PIGU, ZDHHC7, ATAD3A, RPE, FOXO4, NECAB2, FAM114A2, PDPN, FGF22, NAA16, MPLKIP, GCC1, LMBRD1, SAP30, PLEKHA4, CIMIP6, PARS2,
BNC2, ATP6V1A, ZNF512, CPLANE1, KCNC4, MLLT10, TACC3, SAP18, TBCCD1, PHB2, TSLIG2, MOCS2, CLCN6, TUBGCP5, CABLES2, ARHGAP33, CASKIN2, B4GALT3, ALKBH4, OSBPL6, SFXN5, CCDC59, DLL1, MAP3K6, ST7,
GBX2, RHPN2, EIF4E2, LSM11, DTYMK, BCLAF1, ZNF182, TRIM14, PDRG1, TRAPPC2B, SPECC1, TM2D2, IER5L, WDR25, TOP3B, RALA, TMPO, CKAP2, SARNP, SLC4A2, PAF1, SLC5A3, TXNIP, CNBD2, SF3B2,
TIAL1, RFFL, ZNF865, DDX52, SNX8, RWDD3, ZNF850, SPATA4, PMF1, MTCL2, THAP6, UGGT1, STKLD1, CDK20, UGGT2, FAT1, KHDRBS1, FAM120A, PRCP, ADAM17, PATL1, C2CD2L, RALBP1, SASS6, ZC3HAV1,
PSMC3, CHST13, MAST4, EIPR1, TTK, HSP90AB1, KIN, ELAPOR1, TNKS2, GRSF1, HLX, HCFC2, PRUNE2, XRRA1, HGSNAT, NCAPH, TUSC1, PPP1R2, RO60, CD164, MDN1, GMEB2, MORN5, ULK4, OAT,
ODR4, F2RL1, TPPP3, SEC24C, MTMR12, HMOX1, PRPSAP1, SPTBN4, SERF2, INAFM2, ATP5F1B, PABPC4, BRF2, UPF3A, PML, ABHD10, IER2, MALT1, GMPPB, RETSAT, PLIN5, POGLUT2, EHHADH, ISOC1, WDFY2,
FNDC8, VRTN, BORCS8, PRSS16, SENP3, ZNF30, ORC6, CENATAC, EXOC8, DNAJC8, GK, MND1, FEZ1, ASXL3, NEMP1, OCRL, TTBK2, IMP4, TMUB1, AP5B1, CERS2, ZFHX2, RNASE4, ESAM, SIPA1L3,
ING1, TULP2, MANEA, ATG4C, UVRAG, POLR2M, ISYNA1, RTL8A, RCC2, NAGK, ZFTA, MOSPD2, DRC9, TLE3, DCAF5, ARRB1, ECT2, ILRUN, ASNSD1, TTLL5, FOXRED1, TMED2, TANC1, LETM2, CSRNP2,
CDC25A, COQ3, NOG, MROH6, RPUSD3, EMILIN2, MYL12A, KCTD6, KRR1, FGD4, SHB, AP2S1, SAP130, SHOC2, FLII, GABPB2, KCNC1, RNF125, SPINDOC, ELK1, RHOBTB1, RPP25, BLTP3A, FBRS, KCNH1,
UBASH3B, MARCHF2, TLCD4, TOM1L2, JAG1, EBNA1BP2, IFT70B, ORMDL1, STIMATE, SPAG5, LONP2, MYBL1, THEM6, NMNAT1, MST1, RAD9A, CHRND, SLTM, NUP37, SCML1, PDZRN3, CYP46A1, SLC25A32, SEC24B, PNPLA3,
SNX33, DEXI, WRNIP1, COL15A1, CRTC2, AIP, FBXO36, SLC25A16, CWF19L1, EIF1B, SNTG2, CALR, DNAJC5, CHD2, PLA2G4A, WDR1, CCDC92, MEGF9, GFI1, KRI1, LATS1, MAP3K8, ATXN7L1, RAB30, CENPV,
COX10, UTP15, FBXW11, DHX40, PKIB, ZNF321P, MAPK1IP1L, MRPL20, TSPAN13, ARAP1, TIGD2, NOD1, PBLD, VPS28, LARP1B, EMX2, AACS, SYNCRIP, PTCD3, LRRC45, ZNF155, TIMM22, RCN1, NOXO1, RBM25,
CFAP206, TTC16, SH3GL1, ZNF550, AMPH, NVL, TMEM256-PLSCR3, NKX2-3, BRSK2, ARF6, SMIM26, ZC3HAV1L, CHCHD3, CISD1, ZNF784, SEC14L1, KLHDC4, CABYR, POLR1C, ARHGAP18, TBC1D32, H1-3, LSR, ATXN7L3B, CBR1,
PRKCB, POLN, HIGD1A, NAA20, TRAPPC12, KDM1A, ASAH2B, CREB3L2, RAD23A, C11orf24, FASTKD3, GLRX5, PTGS2, LLGL2, EIF4H, ZSCAN21, RPAIN, SPCS2, FAF1, ARHGEF16, ATP2A2, ACO1, RIF1, FGF19, PC,
DNAH7, GOLGA8A, RFPL2, HELZ2, RBM42, CHURC1, HOOK2, SLC27A3, ANKMY2, ALKBH2, HTRA2, EIF4EBP1, NFE2L3, ZNF587B, P3H4, GTF2IRD1, DNAJA1, PDGFA, HERC4, RAF1, ICA1, SDHD, PRSS12, MRPL19, NUFIP1,
AMDHD1, KIDINS220, SLC25A33, FOXB2, ZDHHC14, STK26, CDKAL1, GGCX, CPE, CEP89, ZDHHC16, TPT1, TM2D3, TIA1, TMEM187, NRGN, MFAP1, GPNMB, ADAM29, MYH9, GM2A, ECHDC2, CDK4, MISO1, EZH1,
SLC30A9, HCN2, PGBD5, PRDM15, OPA3, SECTM1, PCDH10, MIPEP, ZNF397, PRKAB2, FBXL13, NDUFS2, HPS4, NEDD8, C2orf76, CHTF8, RINT1, GNB1, MSRB2, DDX31, LAMB2, SAC3D1, ZNF410, P4HA1, DYNLL1,
USP22, PAXX, BHLHE41, TMEM18, RNF145, ZC3H7B, WWC1, DIXDC1, CAND1, RNF121, GOLIM4, MARCHF5, MEX3B, SGTA, PPP2R5E, SUV39H1, L3HYPDH, HTR7, PSMD12, MAFG, SEPTIN5, PCDH17, MOXD1, SPIN1, GALNS,
PPP1CC, SIDT2, KIFC2, CYP2J2, COX20, PIEZO1, AKR1B1, MAN2A2, C9orf40, CPM, PICALM, YAF2, CCDC124, MRPL43, GALE, RFC1, YBX3, TOGARAM1, DCXR, PICK1, ARHGAP21, TNIK, CRTC3, NFKBID, TACO1,
ZNF511-PRAP1, USP54, SNAPC5, COPS6, BPTF, PACRG, TTC19, SFPQ, FMN2, PHF21B, PTPN21, MCCC1, RNASEH1, SLC35D4, CCZ1B, WDFY3, NSMCE2, LIMS1, SF3B4, ERLEC1, MTIF2, NUDT2, MSRB1, SP3, SMTNL2,
PSD, GINS4, USP38, NPTX1, PABPN1, ZNF549, PIP5KL1, HERPUD1, DBNL, TXNRD2, STAT2, KDELR3, MRPL45, FADS1, ZNF286B, CGRRF1, FKBP9, NIBAN1, MCUB, MRM3, SLC35E3, NAB2, ZNF713, SLC11A2, HOXA4,
PRRC2C, NPHS1, MZT2B, PTMA, TFB1M, LRCH3, RPL26, C19orf48P, CCNI, NUP153, SKIC8, JUN, ESCO2, NANS, SFXN2, CTNS, GCSH, MANBAL, SACK1B, PKN1, PMPCA, TSNAXIP1, TSHZ1, CDT1, DEDD,
AMER1, SCARF2, MFSD8, NIT2, HCST, FBXO46, ADO, SATB2, TOMM5, CDK5R2, MTA3, CYP2E1, SLC71A1, SOCS3, AARS1, PIP4P1, KIAA1143, RPAP3, BTBD3, DNAJA3, HPCAL1, PRORP, POLR1F, CHAF1A, PTER,
MTM1, STRIP2, SPC25, ALG5, CRIM1, TMED10, LRRC10B, PNO1, NARS2, POLG2, SNN, OTUD3, POLR2E, ERH, DNAJB11, AAGAB, MAZ, IGF2BP2, LARP7, IL6ST, POU4F1, RSPH14, MATR3, MAP3K14, NT5C2,
PERP, ADSL, FLT3, DDX46, HDLBP, ZMIZ1, AGL, ZP3, HECW2, HECTD1, RBBP9, MED24, RBM22, RGS9BP, RND1, TXNL1, ACP2, ACTR5, LGR4, TMEM167B, POLA2, MON1B, EN2, CGN, WDR75,
GPX4, SKIC3, SCARB1, KCTD3, RTEL1-TNFRSF6B, IL10RA, TMEM217, TAS1R1, CC2D1A, ZNF140, FBXO4, PTPN1, FAM135A, GOLPH3L, TCFL5, ANXA7, NBEA, M6PR, TOPORS, SALL1, SEPTIN2, MAP2K7, ABCB9, EIF4G3, ULBP1,
TRIM13, PSMC5, ZNF514, UBIAD1, KCTD18, PLCG1, LRRD1, ERCC4, CBLN3, LYSMD1, TSC22D1, TRIM59, TSSK6, EMILIN3, ZNF668, MAML3, KCTD5, CPT1C, CDHR2, LIX1L, ZNF3, GET1, PRKAA2, ZSCAN23, ANO4,
SPIN2B, DPH2, RMC1, GPM6B, PFDN2, BBS4, CDKN1A, DEPDC1, ANKRD39, MYSM1, PABPC1, TMTC3, SLC9A6, FOSL1, ZNF576, PRKCSH, G3BP1, SFI1, SYNJ1, BIRC2, GTF2H5, INO80C, ZNF622, ANKRD10, USP9X,
STXBP3, SPIRE2, CRKL, PIN4, FAM187A, MLX, HOXA3, ZNF438, MSMO1, ETNK1, ADIPOR1, ATP6V1G2, MSANTD2, USP32, TEP1, GPM6A, ZKSCAN2, C1QTNF6, NBR1, AHSA2P, TMPPE, PITX2, NEDD8-MDP1, ZNF592, FAM107B,
DENND4A, GOLGA3, SLIRP, GPR107, SYCE2, RPTOR, TFPT, CCDC61, MON1A, YPEL2, MPDU1, MTARC2, ZNF709, NFATC3, PARP2, CT62, CAMSAP1, HSD17B4, ZNF526, ANKS3, LRP2BP, CASZ1, OSBPL1A, BLOC1S4, SLC75A1,
RBM23, PFDN4, PLPP4, LIPT2, FCHSD1, NOVA1, DYNC2I1, MEIS1, EMC9, MBD1, SEPTIN10, DGKH, LLPH, OGFOD3, BAD, IPPK, ABLIM1, THSD8, YOD1, EAF1, MRGBP, NEMF, TLE2, KIT, SH3BGR,
TSR1, NBEAL2, RALY, GPR158, TBC1D10A, CCDC116, MAF1, ECH1, INVS, LHB, GOLGA2, ZC3H6, CFAP298, PEDS1-UBE2V1, GGA2, DPY19L4, EIF3J, RESF1, BLTP1, ZNF782, NOTCH1, RPS6KA4, SEM1, PDIA6, ZFTRAF1,
CCNYL1, H2AC11, DVL1, CHST11, MRM2, FBXL14, NPAS3, APBB2, MYL6B, DIAPH1, CUL2, TAF3, ZNF174, WASF3, TNIP2, H2AC7, MARS1, TMTC2, MTERF2, ACOT9, SNX11, SVIP, DRAP1, SLC25A11, C21orf58,
URB1, MORF4L1, PRR14L, CCDC69, ZNF79, ARF3, MCL1, UTP11, RAB39A, NRDC, AIFM1, ATXN7L3, IL4R, CNOT6, CALY, ATF7IP, GLA, ENSA, HOXA9, BRK1, ZNF443, RABEPK, PPARD, BCAT2, AK4,
NXPH3, POLR2G, FAM161A, LHX4, R3HCC1, HES7, NCAPH2, GTF3C5, ARID4B, NELFCD, CIAO1, PTPRE, REV1, CDKN2AIP, HSPA2, TXNRD1, OTUD5, LIMA1, MMP25, ABR, GXYLT2, NCK1, OSBPL11, TBC1D19, NRAS,
EIF2AK3, CCNA2, UCHL3, SINHCAF, RPS27, POC1A, EDEM3, ZSCAN25, PAN3, FECH, SLC15A4, KIZ, FKBP1B, MSTO1, KDM7A, TAP1, CISD2, MTSS2, PRKCQ, UMAD1, DDI2, PPM1M, UHRF2, ENOPH1, CCDC88C,
MYO3A, ADAM10, CRLF1, RPSA, RNF19A, FAABTP, SEMA6C, POLR2K, B4GALT1, C1orf21, ATP5MK, CNPY4, DERL1, ZC4H2, VAPA, WNT7B, SF3B1, STX10, RARS2, ACTN1, MBIP, UGP2, ORC2, CFAP57, MELK,
MEIG1, AP3B2, MAN1B1, HIF1AN, CEBPZ, NBAS, EEF1D, NFE2L2, FUCA1, TAF11, ASCC3, OSTF1, TSC22D2, DNMBP, ANKRD49, TRPT1, MED13L, UBL3, ZFAND4, MYBBP1A, LETM1, SCN9A, CHERP, TMEM203, THAP12,
MTURN, NOLC1, FMR1, COQ6, PLEKHH3, TMEM230, DCAF17, DDIT3, UBE2N, MPDZ, PPP1R21, DNAH6, ATP7A, ANGEL2, TOMM40L, CCNJ, STX16, GINS2, FOXH1, SMCR8, SLC1A5, TRAPPC2L, NFATC2, NRP2, PCGF3,
NFS1, CALM1, RHEBL1, LBHD1, FAM219A, SLC25A28, SLC9A2, STX2, CRISPLD1, PAX6, ARFIP2, ANAPC4, PWWP3A, EFHB, THYN1, EIF2B5, FLYWCH1, ZNF324B, SH3GLB2, HPSE, HAUS3, TSLIG3A, EZR, UBXN2A, CITED1,
PDIA3, NDUFA7, SLC6A9, KATNBL1, FOXF1, UIMC1, FBXO17, PSTK, NR4A1, RPL13, PPP4R3B, KPNA5, MICU3, NUDCD2, KDELR1, SYNPO2, TBL3, RAB23, TATDN3, PSMC1, MYO1B, POLD1, RPS19, NUDC, POP5,
USP19, ENDOG, NUBPL, BEND3, SLC2A8, RBBP7, ANKRD9, TENT5B, UNC5B, OVCA2, MRPS6, LMBR1, DTL, DUSP7, FBXL12, ABCD1, LGR5, HIPK2, PDIA5, VIRMA, DNAJC17, GGA3, TAFAZZIN, CMTR2, PALD1,
MIB2, SETDB1, SART1, MYBPC2, NME4, DDX39B, TMA7, ESCO1, PIGL, TRIP13, SMAD5, ARFGAP2, WNT2, POLR3D, C11orf71, GARNL3, DNAAF19, RNF123, AGFG2, GPR85, LYRM7, ASS1, DUSP13B, PHKA2, TNNI3K,
ELOB, MTMR9, PA2G4, SNX15, RC3H2, ACOT11, FGF11, ATP6V0B, POFUT3, PPP4C, ZNF41, GPAT4, CD58, NEUROG1, IER3IP1, SYCP2L, ZNF25, RIPK1, RMDN3, DIPK2A, CPSF2, ZNF250, ZFAND2A, ZDHHC2, EI24,
PRPS1, CTSF, ERLIN2, ARMC10, MAU2, CDKN1C, CCDC137, RNF144B, GLT8D2, NUDT19, NOL7, ZNF256, AHCYL2, ANXA5, RER1, LMAN2L, RUVBL1, ALG8, DROSHA, SIK3, AREG, PPAN, SP9, ERGIC3, ZNF71,
RPS25, NDUFA8, PMS1, TUBG1, SLC2A13, PSMB9, ZDHHC6, CCT7, KMT5A, EBF2, ZWINT, BACH2, RRP9, RNF141, SBF1, C22orf23, DYRK3, SPAG4, EXOSC2, USP34, NT5DC3, WASHC3, TMEM167A, PAXIP1, C3orf80,
LAMTOR3, PUS1, HSD17B8, FZD3, UST, SLC68A1, PLPP1, TIMM17B, MCM3AP, NIM1K, TMEM101, ACVR2A, E2F4, UBE2O, TSSK3, PSMD10, PDGFC, ESPL1, SAMTOR, PCNX1, H1-4, AMPD2, SUMO2, ESD, ATP13A4,
MED22, POU3F2, KRT8, DACH1, KIAA1958, CEP68, H2BC5, ETV1, STX5, AURKAIP1, TGFB3, SFT2D1, ZBTB33, ARMC2, SHCBP1, MINDY4, CCDC8, BANF1, IL13RA1, ISCU, NGRN, DDX39A, MRPL30, ERC2, RANBP6,
DDX19B, LTAP1, C1QL4, RAP2B, TMEM14B, GPC4, ASB3, AUNIP, VPS33B, PEBP4, ABHD17A, SPEG, MAPK9, LRRC14, PER1, TEN1, SAPCD2, TSLIG3C, CCN2, CCDC146, ZNF32, EXOSC1, TRIM46, CTSA, KEAP1,
PRPF3, DOCK11, ZNF621, PPRC1, BPHL, KYAT3, DNA2, PPIL2, XPC, MTRR, LTBP4, WWP1, RING1, WWOX, C10orf53, PCNP, BRI3, MAP2, UQCC1, ERVK3-1, STEEP1, SLC60A2, FRA10AC1, NAT10, PTRH1,
PHF21A, C1orf52, NRSN2, ANK3, DNPH1, OTUD7A, ADGRL3, PHRF1, KLHL12, MCM7, PPP5D1P, BORCS7-ASMT, RAB3GAP2, EMC7, KIAA0753, H2AC12, ZNF773, MAD2L1BP, RAB11FIP2, DLL4, ICAM1, MACROD2, KLHDC8B, E2F6, IMMT,
RNF213, HIGD2B, ABHD14A, DNAAF9, TSLIG3B, BEX3, TMEM184B, ANKDD1A, SMCO4, SNX14, TRABD2B, SPOP, NISCH, AFDN, OAF, UBFD1, ARHGEF17, TEX22, VPS37D, SLC35B4, RRAGB, NFATC2IP, IPO8, BRWD1, DOK1,
VTA1, PRKAR2B, LNP1, ASMTL, TMCO1, SNX12, BBS9, TFAP2A, B3GALNT2, CDCA2, FBXL5, CDC42BPB, H2AC6, APLP2, PMEL, ADD1, SRD5A1, TRIR, FAM227B, FIP1L1, COPS9, TOP6BL, GATC, DFFA, RUNX1T1,
TPM3, APP, TBC1D8B, CACNA1F, GSTZ1, HIP1, MAK, SLC39A8, PGM1, KIF26B, RBL2, ZNF770, ZNF598, TNRC6B, NMRK1, KIF26A, C21orf91, GON4L, COL12A1, ATP6V1H, STIM2, AP5S1, RBPJ, DNAL1, PHOSPHO1,
HTD2, STK17A, GTF2F1, STARD4, VPS13C, NHERF2, UBR3, EIF1AD, STOX1, SUOX, CHLSN, TOP3A, HMGN2, C9orf72, ZC3H15, TRIM65, MRPL48, ADHFE1, SLC40A1, CPD, PJA2, DDB2, GLOD4, BACE2, MIPOL1,
NIPA2, PIGP, SPACA6, ZBTB43, PPP6R1, FAM120C, NABP1, NPAT, TRIM66, ZC3HC1, MFAP3, CANX, ZNF354A, TRAK2, PGAP2, ZNF853, OTX1, MRPS18A, SELENOM, RANBP9, SELENOS, CNTN4, HNRNPR, FBXL6, RILPL1,
UBE2E3, UBE2Q1, NKAP, MICOS10-NBL1, HNRNPA3, RWDD4, ZNF235, MCIDAS, GLS2, TYW3, B9D1, IDUA, ADD2, KIAA0586, NUP188, ADAT3, COX5B, DLX5, APEX1, ZBTB40, SERP1, ZNF354B, NFATC1, TUBG2, OLFML2B,
AEBP2, WDR12, METTL27, TMUB2, PGS1, BICRAL, HOXD3, ATRAID, CUL4A, GLUD1, PLEKHM1, ZNF75D, EAPP, MBD3, AGGF1, CSKMT, GTF3A, SARS1, ULBP3, SETX, EXOC5, ZNF195, FAHD1, RNF126, CCDC25,
ANAPC2, FBXO10, PAICS, DRAM1, FADS3, CCDC142, FOXL2NB, KDM5C, VTI1B, LRRC41, MERTK, SRPRB, ZNF277, DBI, GPR108, EIF2S2, PRKN, NKAIN2, MAPKAPK5, TDRKH, GTPBP10, VPS13D, DYM, FANK1, UBC,
KAT6A, SOX7, NAA35, RIMS2, TRAM1, PEAR1, ELMOD1, N4BP2L2, CAPN7, SREK1IP1, UBE2V1, ZNRD2, TMEM91, GALNT1, SCD, USP16, TTC17, STAG2, C12orf76, MCAT, POC1B-GALNT4, TET2, DUSP10, TSPAN17, TMEM260,
GNE, SLC50A1, MACIR, EIF1, SLC29A2, POC5, CHUK, SBF2, ANXA6, RNASEH2B, WDR19, FBXW7, RHOF, VPS25, C14orf93, MCPH1, GRK6, RPLP1, CHEK2, STRBP, STON2, CREB3L4, STARD9, ADAMTS6, TRAM2,
P4HA2, UCK1, SNRPA1, IPO11, CDYL, HYCC1, SLC33A2, PAG1, WDR62, MRPL11, TCP11L1, CDC26, FZR1, SMS, ANKRD63, BRIP1, TGFA, IMMP2L, PALS2, MORN4, YARS1, RIC8B, POLR3G, RHBDD3, ZBTB44,
CCDC88B, ELOA, CBX6, AP1S1, PSPH, MRPL58, CARD19, FIS1, FAM221A, EXOSC9, SPMIP8, RPS19BP1, HDAC3, PTDSS1, WIPI1, GTF2H3, UBALD1, GAMT, RTBDN, ZNF513, ITGB8, PHETA1, CCDC88A, DENR, BBS10,
ARC, WDR24, FRAT1, CEP70, OGFR, TMEM33, SSRP1, GSR, PATJ, DHX34, ZNF449, DHRS7, RBM7, AZI2, ANXA2R, GCC2, PPP5C, HMGCL, PLPPR2, XRCC1, VPS35, CHST12, GPATCH8, B4GALT4, MRTO4,
CCDC127, SLC16A7, SEC23B, DLX4, INTS5, SCCPDH, SSU72, TMEM181, ADRB1, TPM2, MAEA, TCAIM, CSNK1D, TMEM121B, WDR73, COX5A, KDM1B, NR2F1, ACOT13, PARD3B, RPL9, NFIA, WASHC2A, NEK11, HARBI1,
IFT52, MAP2K5, HOXD10, ADAR, RADX, SMKR1, OSBP2, UBE2R2, MYH10, TAF8, MAP4, NDC80, EIF2B4, CELF1, NSUN6, CNPPD1, DENND2B, ADGRB3, NR1H3, NHSL1, INTS7, TFAP4, TECR, PTGER2, LEPR,
TCEANC2, CHMP4A, GPATCH3, TFE3, ANKRD23, C11orf65, TALDO1, ZNF180, CERS5, DNAJC6, FBXO38, RNF214, KDM8, CDCA4, MACROD1, LTO1, VAMP3, ITGB1BP1, FSCN1, TRADD, CAGE1, PLAG1, SCN8A, KANSL1L, ARPC4,
WIPF2, NDUFA1, FIBP, DNAJC24, BBIP1, WDR5, H2BC4, CRYZ, GLB1L3, XPR1, DYNC2LI1, ADGRL2, SCAMP4, TTC29, PRPF38A, WDFY1, TERF2IP, PPP1R15A, NARS1, NUDT22, STAT3, TARS2, EMC8, YIPF4, NFYB,
TLE4, GYG1, SYN2, SOX12, ZNF691, POLDIP2, GLT8D1, RHPN1, MFF, TMOD3, NECAP2, SLC43A2, SKIL, TYW1, ARRDC2, SFXN3, HES4, SPECC1L, UPF2, METRN, RSAD1, SIL1, SF1, MRTFB, RAB11B,
ZNF706, PEX14, DYNLT1, FAM171A2, NEK8, SLBP, HAP1, NUDT1, PDK2, ARL5B, PSME3, GPR146, LMNB1, H2BC9, PORCN, LBX2, HAUS8, NOL9, AKR7A2, GAN, SNTA1, ADPRM, HNRNPA1, MUS81, GNL3L,
ZC3H7A, SIGMAR1, SMC1B, PITPNA, MRPL50, TRMT61B, TYW2, MN1, BUB1B, HACL2, CNOT2, PFN3, PGRMC1, GALK2, SF3B6, CENPK, KCNG1, PTPN11, ATP6AP1L, CFAP210, ZC3H13, PPP1R3B, ABCB8, BCL11A, ISL1,
CDC37, RPS16, GARRE1, RERE, RAI1, TCTN3, CCDC159, ODF2L, UPF1, MASP2, USP14, API5, PHF20, GRHL1, NFKBIB, SDHB, SNRNP35, MITD1, FBF1, SYNE2, UBXN11, BPNT2, NAGA, LMF2, LIN54,
RPS14, EEF1B2, FGFR2, ILKAP, CRYBG3, CDK5RAP1, CNOT6L, RNF138, FAM220A, SSX2IP, TTI1, TRABD, ABHD5, GULP1, KIRREL1, TMX2, MGAT5, MOSPD1, CHEK1, P3H1, SSTR2, BCL7C, GUCD1, ETFDH, C11orf68,
ZNF703, SLC25A53, CNOT8, ZFAND5, NUP160, SDHA, COQ10A, ZNF764, RBM28, HAUS7, PASK, CCT4, GAPDH, CTPS1, MT2A, PTAR1, ZNF740, ZNF783, REXO5, KXD1, KIF1B, TAF12, CCNH, COG8, TBC1D24,
HPS3, ZBED3, ZNF251, UBE4B, PSMB3, BAIAP2L1, IER5, SMIM13, CDC23, MAPK12, ZNF211, ZNF426, CLIC4, PTPN13, ACADL, TPR, MMACHC, LCORL, VAC14, RPS2, GATA6, PHF7, PLAGL2, CD2BP2, SNAP23,
YWHAE, ING4, PRDM10, ZBED4, GIN1, PTPA, ASF1B, STARD5, CMTR1, HMGN4, SLC25A29, TAFA4, ZBTB49, HS3ST3A1, PRPSAP2, CTDNEP1, KCNH4, LIPA, DYRK1B, SUCO, CDH2, CCDC102A, DUSP18, HSD17B11, MYOCD,
USP24, ZBTB3, H2AX, ZBTB17, CYBA, GFPT1, CDR2, USP39, CILP2, METTL16, KCTD12, CC2D2B, TRIP4, SLC9B1, NR1H2, INSM2, WIZ, TRIM37, UPF3B, CLASP2, CHURC1-FNTB, BCAP29, ZNF446, SERTAD2, NDST1,
OXCT1, KLHL27, VRK1, PARP6, TPGS2, DCAF4, PRR15, CARS2, ITPRIP, VARS2, MMP17, LRATD2, ZZEF1, TMEM234, UBE2D3, TUBB, HSP90B1, EVI5L, TAF2, HTRA3, NCKIPSD, HDAC1, SLC46A3, GUK1, ZFAND2B,
TMEM263, STAM, CWC27, UBE3B, ENTPD4, IRAK4, SIX2, SLC35G1, ZCRB1, EPOR, QDPR, RAD18, DHRS1, NUTM1, SPRED1, CEP76, SMNDC1, SEC23IP, ISG20L2, TEDC1, ZNF425, PPCDC, ZFPM1, DHX15, SPESP1,
METTL5, DYNC2I2, PRDM4, SNAPC1, PDGFB, DDX54, PTCH2, GDAP2, PSMA4, DONSON, ARHGAP42, ZNF707, RPL39, GLI4, COX4I1, CKS2, DNAAF5, HDIP1, FBXW5, MBTPS1, LYSMD4, SGSM1, B3GLCT, FMNL3, NSMCE3,
CKLF, LZTS3, ID1, UGT8, SAT1, ZRSR2, RPP25L, C18orf32, RIPK4, RALGDS, PSKH1, GPN2, DIO1, RNF166, ZNF142, NETO2, UQCC6, MARCHF6, DNAJC30, EGR1, PLD6, USP37, OXSM, EYA4, SETD5,
SPIDR, GSK3A, AGO2, BOLA3, SLC20A2, EMG1, PLPBP, ANKRD28, ADM, MTCH1, SAFB, NDUFA3, MIMS1, ATXN7, ADPRS, FUNDC1, TMEM266, RBM8A, ABHD12, ZNF326, NOC3L, COX6B1, TMEM218, KIAA0513, MRPL33,
FAM181B, SUGP1, SDCBP, AKAP7, TULP3, MKNK1, EFL1, ARHGEF4, FBXO16, ZNF37A, RBM10, SLC35F3, CRELD1, THRB, UTP4, ATPSCKMT, GRIPAP1, SCNN1G, MIIP, GIT2, AIMP2, ISM2, NCOA1, RPRM, UQCR11,
NF2, MAX, PPIG, NSDHL, RASIP1, SCRN2, ENHO, RMP64, GDNF, INTS9, LRRC40, GTF2H4, AKAP17A, NR2F2, UGDH, MAP2K6, SIVA1, SLC16A6, SYMPK, TBL1X, ZNF652, FASTK, ZNF771, CTCF, HMX3,
DSC3, NFX1, TSFM, ALDH18A1, ATG2A, HUWE1, BNIP3L, HACL1, MEF2C, APRT, DBX2, SERTM1, SPRY2, UBE2H, DPF1, ATXN10, MTA2, VWDE, OSMR, MGAT5B, IPO4, INTS6L, SHKBP1, TMEM9, REPIN1,
SSBP4, ETS1, CBY1, FBXO2, CEP83, VPS33A, MTBP, LMNTD2, RAD17, COX8A, CARM1, CCNC, ZNF768, PDIA4, PLGRKT, PREPL, BCAS3, FAM32A, ST13, GPN3, FOXRED2, NHERF1, TUBE1, SAXO1, IZUMO1,
XKR8, PUSL1, NECTIN2, SENP3-EIF4A1, SDAD1, RIN3, CHAF1B, ZNF554, KLF11, GSS, EEF1G, USP40, FGF9, WFDC3, CXorf58, STMP1, ELK4, CTXN2, POLR2C, POLH, KIF5B, HMGN1, BIVM, RCHY1, B3GNT4,
FANCA, EFCAB13, CDIPT, PPP2R2A, PABIR2, RUFY1, DDX41, TTC28, SEC63, ZNF582, ISOC2, ABCD3, RHCE, ACAD11, DHFR2, ARGLU1, EOLA2, TANK, MVB12A, SLCO5A1, WDR90, EFHD1, TLX3, PDE3B, RPS13,
GMNN, PARP11, MIEF1, ING5, ERC1, GJA3, CHCT1, HOXB5, TMEM200A, CSE1L, SMC4, TSPAN31, ACBD7, ZNF18, UBR5, RBL1, KCNJ3, POLR2D, NSD3, BMPR2, CFAP20DC, PRRT2, RTL10, CFAP298-TCP10L, ZNF678,
SLC35D1, BORA, MKNK2, NDUFC2-KCTD14, STARD6, CBX7, COXFA4, KCTD10, UTP14A, GNA12, DGKQ, AHSA1, PTPRK, DDX50, STT3B, ARMC8, RRAGC, EXOSC6, TRAIP, ARSK, PCNX4, CDK12, STIMATE-MUSTN1, ADAMTS9, DUSP5,
LBR, NABP2, GFUS, SPTSSA, BRCA2, SMG9, LIN7C, PFKL, NDUFA2, IFT22, PAIP2B, CCDC110, ZNF639, ZNF670-ZNF695, RAD52, PLEKHG3, WDR55, BRAT1, ARL15, MRPS17, RPS4X, VAX1, ZSCAN5A, ZBED11, UGCG,
RECQL5, TMEM108, XPA, OGA, AFMID, POLG, EVI5, C1orf232, MRPL47, RGS14, ZNF564, PLEKHG1, FHIT, ARV1, SORL1, PPWD1, RNF168, PINK1, TMEM80, ZNF263, C14orf119, UFL1, ASPM, MATCAP2, AP1S3,
PIERCE1, RAP1GDS1, ELF4, CDK11B, CASP6, SESN2, ZBED8, CHID1, CHRNA5, ZNF33B, PHLDA3, MAPK4, UQCC2, FZD8, BCL10, ANKRA2, NAV2, ZNF316, TRNAU1AP, CPOX, RPP14, FA2H, ZNF846, AFG2A, SEC14L2,
PRKCI, ADGRV1, PKP2, YIPF7, SH2D3A, FEM1C, CCNO, ARPC5L, PDCD2L, SLU7, TOX4, TBX2, DERL2, RAD51C, TRIM24, ICMT, DNAJC25, FREM2, BORCS7, PTRHD1, HOXD8, SUMF1, MTHFD2L, CIP2A, EIF4B,
IFT27, ZC3H11A, FHOD1, ATP6V0C, AKR1D1, NHLRC2, KCNK13, RHEB, CUL1, TAB1, MESD, TGFBR3, ABCC4, CAMSAP2, RAB6A, SF3A3, PSMB4, NDRG1, ATP2B1, EHD3, INKA2, CHSY1, NAT14, ZNF143, IFT38,
ARNT, LIG3, STK4, ARHGAP44, COA6, STX16-NPEPL1, BUD23, RPS28, PRPF4, NDUFAB1, ABHD14A-ACY1, TTC23, ATG4B, COP1, RC3H1, ARFGEF2, MAGT1, SCYL3, SAV1, WASF1, CABP1, DMGDH, TIMM13, DDHD1, PRMT9,
RGS16, PALB2, CORO1B, PHF20L1, LRCH1, ZNF852, RAI14, POLR3GL, ARHGAP10, SENP5, MNAT1, ZNF136, OLA1, SGPP1, SHANK2, ZNF529, SPSB1, BAP1, TKFC, PVR, RAB3D, ALDH4A1, SLC25A23, PLXNB3, CNDP2,
NME9, SLC25A37, XPO5, AKAP9, CEP85, RCAN1, SRXN1, GCFC2, NOA1, TRMT10C, ZCCHC12, EIF2B2, NFKB2, CDKL3, ABTB3, KDM4D, TMEM121, CASP3, KLHDC2, RDX, L2HGDH, TRIB1, DENND6B, CAPZA1, GDF9,
HACE1, NRARP, RBM38, GMFG, POLR3C, ATN1, ELAVL2, PTGER4, TMEM170B, TMEM161B, CAP1, UBXN7, ZFYVE26, FHOD3, PACS2, C19orf12, XTBD1, IL10RB, TMEM79, FAXDC2, DSTYK, HAPLN1, DLG3, HELQ, MAVS,
ZNF324, ITGB1, SYNJ2, VPS52, BAG6, CCDC74B, PEX26, THADA, ACADM, NEK4, BBS12, CHD7, SEPTIN3, SPATA18, TIMM8A, CLDN12, NIFK, BRMS1L, AP3B1, RRM1, USP30, PLAT, EPHB3, ATP6V1G1, CNOT10,
FTCDNL1, IARS2, HSD11B1L, MATCAP1, ZDHHC24, PDZD8, LANCL2, TMEM42, MDH2, MED8, TMX4, PSMG2, HAVCR2, TTC21A, ZFP62, CPEB3, TUBGCP3, ELP3, GINS1, MRPL46, ZNF223, PSMA7, CMC1, FCSK, NSRP1,
HIBADH, GATAD2A, TMEM198, CPTP, INSRR, ILDR2, VPS9D1, FAM193B, ANKRD24, DCAF7, LAMTOR1, TXNRD3, MYB, CLPP, CTDSP2, TMEM35B, SMTN, NUAK2, LAGE3, ZNF697, ATP8A1, ACLY, SEPSECS, SEPHS1, NCAPD2,
SCG2, SORBS1, STX7, TBX3, HOXB2, DUS1L, ESR2, BBX, FEN1, CCDC28A-AS1, COQ4, CDC50A, FANCL, CAPN10, TAF9B, CD63, SNPH, SYNRG, CCNB1IP1, FPGS, JARID2, AS3MT, NSMCE1, PDAP1, ARX,
BECN1, CNOT7, RPL37, HEXIM2, FAM13C, GPR180, IRF8, GAPVD1, IGF2R, MORC2, SRRM2, ARL4C, STK11IP, KIF23, MAP3K11, LZTFL1, TMED4, TTLL9, MFSD1, MUL1, TEX261, EPHB4, SURF4, AKAP8L, ST3GAL1,
CAPN5, MOCS3, FCF1, SOCS7, LMO4, MRFAP1L1, PHF23, MYPOP, SS18L1, ARHGAP40, TRAPPC2, KMT2A, HLF, CCDC157, FZD1, C3orf52, PDE11A, EN1, COL24A1, MAPRE3, ALDH1L2, DCTN3, USP35, MANSC1, PIK3CA,
POLR1D, CCNT2, USP15, ZBTB8B, JMJD6, OGFOD1, FMN1, NLRP14, JUNB, TMBIM4, RPS3A, NPPB, MMGT1, GANAB, PEX11B, PGBD3, FXN, ZCCHC2, SNRNP25, EEIG2, ZNF624, ABI1, EFCAB7, TPGS1, UBE2D1,
PIGA, RAB29, AMDHD2, CIAO3, SAMD13, CDC40, MAP4K4, MPP3, DTNB, MPV17L2, MMD, DIS3, R3HDM1, KIF20A, AGAP1, LRRC46, CEP126, KIAA1217, PRKDC, CEPT1, MUTYH, HOMEZ, SNW1, EGFR, OS9,
NSUN2, INPP5B, ADK, ABHD18, ZC2HC1C, GON7, GRAMD1B, CDC25B, ZNF649, PFN1, MASTL, GALR2, NAPA, RGS12, PIKFYVE, PCDH1, SRR, CEP43, SYNGR2, EIF2AK1, PAWR, MYH14, NR1D2, ASCC2, USH1C,
RFXAP, USO1, PLEKHA3, CEP57, DARS2, YTHDF2, F2R, HELZ, PEMT, FLAD1, DCLK2, CYP26A1, DRC3, ZNF567, MTRF1, LRP12, SSB, YWHAG, ZNF574, TMEM143, TOM1L1, PRELID1, IGHMBP2, KIF2C, AMIGO2,
EMSY, TBC1D15, BLTP2, EHMT1, POT1, DGLUCY, KLLN, YEATS4, PCM1, COQ9, ZNF337, COX11, ZFP91, GPR137C, MPRIP, TRAM1L1, WDR27, SLC25A17, KNDC1, PDSS1, APMAP, RPL8, RET, ARHGEF1, KCNK5,
CBX8, COMTD1, R3HCC1L, SLITRK5, KBTBD8, CNOT1, PPIA, DEDD2, ZNF367, COX18, CYCS, GGNBP2, TSHR, RERG, CDKN2A, PCF11, EIF3E, ADRA1D, YPEL3, ABI2, POLE4, AK5, ADARB1, SSC4D, PPP1R18,
RAB36, RTN4RL1, ADORA2B, YIPF3, CYB561D1, TPRKB, PDLIM5, SELENOI, SUPT7L, TFDP2, CCT2, ERI2, SLC4A1AP, CCDC18, TYW1B, LRFN3, BAHD1, G6PC3, BAG5, POLR1B, GDF5, CCDC122, CHML, PARM1, AKIRIN1,
CACNB2, RNF103, FANCB, DNAJB6, SIKE1, ATP5MF-PTCD1, KCNQ4, GPAA1, ZNF292, FOXJ1, CDK17, CFLAR, TOR1A, CBLN1, ASXL1, GALNT11, SOD1, PHGDH, NAA40, ARVCF, KDM4A, IL17RB, ELP4, PPIL4, KLHL42,
MRPS27, KRTAP5-5, RGS10, WASHC5, ZNF416, PDE10A, EXD2, TXNDC16, KIAA0319, YTHDC1, U2SURP, PNISR, PRRT4, TPX2, TSPAN10, RASSF7, PITX3, RPS15A, CACNA1G, PTF1A, UTRN, GXYLT1, NAA80, ANKRD12, LUZP1,
MGARP, EIF2S1, DISP3, MED14, CEBPB, KIF14, ATP6V0D1, TTC21B, DDA1, VPS16, PCYT2, SPAG17, TOP1, ZIC2, EXTL2, COMMD10, TTPA, SLC35B1, TSPAN33, NDUFA10, EBF4, ADCY6, NCOA7, EXOC7, ADRA2B,
POFUT2, CDC37L1, C1QL1, PROX1, TMEM65, AQP6, GCNT2, SSR4, ZMYM5, ZNF616, ZSWIM9, TMEM222, EIF5A, PYROXD1, USP21, ZNF772, VPS36, ZNF552, C19orf44, PET117, ZNF431, NPTN, GPATCH2L, OLFML2A, ASAP2,
ZNF496, DLEU1, PTPDC1, DUSP28, ATP13A3, EAF2, SNF8, SIRT4, MAP1LC3B, CCDC57, ECHS1, RP9, AARS2, HINFP, DR1, RFC2, CA13, DCUN1D4, SYBU, EHBP1L1, HMGXB4, ASPHD1, NAA50, FAM47E, SRPK1,
PHOX2B, GABARAPL1, TMEM144, GPR137, PDZD2, CFDP1, CHRNB1, STARD3, FAM8A1, PARG, STK16, S1PR1, CCDC3, THSD4, DCPH1, SPRYD3, GRID2IP, ARHGEF37, AQP3, WFS1, NCAPG2, CCNB3, DAPK3, AIFM2, PACC1,
NDUFB10, ERBB2, SNAPIN, LGALS1, MRPL14, BARHL2, NTN3, ZNF497, EIF2S3, MMUT, IGFL4, TMEM268, WDR41, UBE2F, HTATIP2, CDK13, ARRB2, GORASP2, NUDT5, PARD6B, ZNF778, SYAP1, ARL8B, WASHC2C, DECR1,
CCT3, ABT1, STAG1, APBA1, NEU3, PCLAF, DCDC2, PLEKHA8, ANKRD50, PSMA5, HSPE1, MOCS1, PDCD2, CNIH4, STRIP1, PCMTD2, OSTC, E2F8, QRSL1, RBBP6, TRIM26, SPTY2D1, NHLRC3, RRP36, DYNLT2B
